Compound: CEFIXIME
Species: Homo sapiens
Database: DSigDB
Evidence: text mining of abstracts

Genes named with it (1):
- KSR1 (kinase suppressor of ras 1): PMID 23418797, 21975746, 22690160, 21920587, 22436137, 23772019
